Organism: Homo sapiens
Source: Orphanet rare diseases and associated genes

Associated genes (1):
- LARP7 (La ribonucleoprotein 7, transcriptional regulator): disease-causing germline mutation(s) (loss of function), PMID:22865833

Disease: Alazami syndrome
A rare form of primordial dwarfism, often microcephalic, characterized by short stature, global developmental delay, variable intellectual disability and recognizable dysmorphic facial features (triangular face, prominent forehead, deeply set eyes, low-set ears, wide nose, malar hypoplasia, wide mouth, thick lips, and widely spaced teeth).
Identifier: ORPHA:319671
Parent terms: is a Microcephalic primordial dwarfism
